Relations of Homo sapiens PAK1IP1 in curated interaction databases, through Pathway Commons

PAK1IP1 interacts with ABT1 (BioGRID) [PMID 33961781]; AGO1 (IntAct) [PMID 17932509]; BCAR1 (BioGRID) [PMID 33001583]; BIRC3 (BioGRID) [PMID 30948266]; BRD4 (BioGRID) [PMID 32416067]; CNBP (IntAct/BioGRID) [PMID 28514442, 33961781]; CUL3 (BioGRID) [PMID 25011449]; DDRGK1 (BioGRID) [PMID 32807901]; DGCR8 (IntAct/BioGRID) [PMID 28514442, 33961781]; DOT1L (BioGRID) [PMID 35850772]; ESR1 (IntAct/BioGRID) [PMID 31527615]; ESR2 (BioGRID) [PMID 29509190]; FGFBP1 (BioGRID) [PMID 33961781]; FOXA1 (BioGRID) [PMID 27926873]; GATA3 (IntAct/BioGRID) [PMID 34591612]; H1-1 (BioGRID) [PMID 33961781]; H1-4 (IntAct/BioGRID) [PMID 28514442, 33961781]; H2AC11 (BioGRID) [PMID 33961781]; H2AC13 (BioGRID) [PMID 33961781]; H2AC15 (BioGRID) [PMID 33961781]; H2AC16 (BioGRID) [PMID 33961781]; H2AC17 (BioGRID) [PMID 33961781]; HBP1 (BioGRID) [PMID 29911972]; HDLBP (BioGRID) [PMID 36244648]; HMGN4 (BioGRID) [PMID 33961781].
PAK1IP1 interacts with HNF4A (BIND) [PMID 14988562]; IFI16 (BioGRID) [PMID 25693804]; KPNA1 (BioGRID) [PMID 33961781]; KRR1 (BioGRID) [PMID 33961781]; LIN28A (BioGRID) [PMID 33961781]; LYAR (BioGRID) [PMID 33961781]; MAGEB2 (BioGRID) [PMID 33961781]; MDM2 (BioGRID) [PMID 21097889]; MEN1 (BioGRID) [PMID 35850772]; MEOX2 (BioGRID) [PMID 26871637, 32296183]; MKI67 (IntAct/BioGRID) [PMID 26949251]; MNDA (IntAct/BioGRID) [PMID 25665578]; MYBBP1A (BioGRID) [PMID 33961781]; MYC (BioGRID) [PMID 35013218, 36424410]; MYCN (BioGRID) [PMID 35013218]; NEIL1 (BioGRID) [PMID 33961781]; NIFK (BioGRID) [PMID 26186194]; NOL12 (BioGRID) [PMID 26186194]; NPM1 (BioGRID) [PMID 26186194, 33961781]; NPM3 (BioGRID) [PMID 33961781]; NR2C2 (BioGRID) [PMID 30463901]; NUPR1 (BioGRID) [PMID 32780723]; PAK1 (BioGRID/HPRD) [PMID 11371639]; PLEKHF2 (IntAct/BioGRID) [PMID 32296183]; PPAN (IntAct/BioGRID) [PMID 28514442, 33961781].
PAK1IP1 interacts with PRKAR2B (BioGRID) [PMID 26871637]; PRKRA (BioGRID) [PMID 33961781]; PRR11 (IntAct/BioGRID) [PMID 26186194, 28514442]; PURG (BioGRID) [PMID 33961781]; RAF1 (BioGRID) [PMID 36244648]; RANBP9 (BioGRID) [PMID 35833506]; RARA (BioGRID) [PMID 26186194, 33961781]; RBM28 (BioGRID) [PMID 33961781]; RBM34 (IntAct/BioGRID) [PMID 28514442]; RBM4 (IntAct/BioGRID) [PMID 28514442]; RBM4B (BioGRID) [PMID 33961781]; RCC2 (BioGRID) [PMID 25074804]; REL (BioGRID) [PMID 26871637]; RNF151 (BioGRID) [PMID 33961781]; RPL10 (IntAct/BioGRID) [PMID 26496610, 33961781]; RPL10A (BioGRID) [PMID 33961781]; RPL11 (BioGRID) [PMID 26344197, 33961781]; RPL13 (BioGRID) [PMID 33961781]; RPL13A (BioGRID) [PMID 33961781]; RPL14 (BioGRID) [PMID 26186194, 33961781]; RPL17 (BioGRID) [PMID 33961781]; RPL18 (IntAct/BioGRID) [PMID 28514442]; RPL18A (BioGRID) [PMID 33961781]; RPL19 (BioGRID) [PMID 33961781]; RPL23A (BioGRID) [PMID 33961781].
PAK1IP1 interacts with RPL28 (BioGRID) [PMID 33961781]; RPL3 (BioGRID) [PMID 33961781]; RPL30 (IntAct/BioGRID) [PMID 28514442, 33961781]; RPL31 (BioGRID) [PMID 33961781]; RPL35 (BioGRID) [PMID 33961781]; RPL36 (BioGRID) [PMID 33961781]; RPL37A (IntAct/BioGRID) [PMID 28514442, 33961781]; RPL4 (BioGRID) [PMID 33961781]; RPL7A (BioGRID) [PMID 33961781]; RPL8 (BioGRID) [PMID 33961781]; RPLP0 (BioGRID) [PMID 33961781]; RPS10 (BioGRID) [PMID 33961781]; RPS19 (BioGRID) [PMID 33961781]; RPS2 (BioGRID) [PMID 33961781]; RPS6 (IntAct/BioGRID) [PMID 29568061, 33961781]; RPS8 (BioGRID) [PMID 33961781]; RPSA (BioGRID) [PMID 33961781]; RRP15 (BioGRID) [PMID 26344197]; RRP1B (IntAct) [PMID 20926688]; SIRT6 (BioGRID) [PMID 34244565]; SMURF1 (BIND/HPRD) [PMID 15761153]; SNRNP70 (BioGRID) [PMID 29802200]; SRP14 (BioGRID) [PMID 33961781]; SRSF1 (BioGRID) [PMID 33961781]; SRSF4 (BioGRID) [PMID 33961781].
PAK1IP1 interacts with SRSF5 (BioGRID) [PMID 33961781]; SRSF6 (BioGRID) [PMID 33961781]; SURF6 (BioGRID) [PMID 33961781]; TINF2 (BioGRID) [PMID 15316005]; TNIP2 (BioGRID) [PMID 27609421]; TRIM28 (BioGRID) [PMID 29955894]; TRIM67 (BioGRID) [PMID 36215168]; UFL1 (BioGRID) [PMID 32807901]; UTP23 (BioGRID) [PMID 33961781]; WDR46 (BioGRID) [PMID 28514442]; ZBTB47 (BioGRID) [PMID 33961781]; ZC3H10 (BioGRID) [PMID 33961781]; ZC3H18 (BioGRID) [PMID 29298432]; ZC3H3 (BioGRID) [PMID 26186194, 33961781]; ZC3HAV1 (BioGRID) [PMID 33961781]; ZNF2 (IntAct/BioGRID) [PMID 28514442]; ZNF346 (BioGRID) [PMID 33961781]; ZNF668 (BioGRID) [PMID 33961781]; ZNF71 (BioGRID) [PMID 33961781]; ZRANB1 (BioGRID) [PMID 35944360].